microRNA: dme-miR-34
Species: Drosophila melanogaster
Database: miRecords validated targets

Validated targets (1):
- Eip74EF (Ecdysone-induced protein 74EF): PMID 15943864
